# mitochondrial large ribosomal subunit assembly

Organism: Xenopus tropicalis
Source: Gene Ontology annotations
Aspect: biological process
Evidence codes: IBA biological aspect of ancestor; IEA electronic annotation

The aggregation, arrangement and bonding together of a set of components to form a mitochondrial large ribosomal subunit.

Genes annotated directly (4):
- ddx28 (DEAD-box helicase 28): involved in, IBA
- gtpbp10 (GTP-binding protein 10 (putative)): acts upstream of or within, IEA
- mrm2 (mitochondrial rRNA methyltransferase 2): acts upstream of or within, IEA
- mtg1 (mitochondrial ribosome-associated GTPase 1): involved in, IBA

Identifier: GO:1902775
Synonyms: mitochondrial large ribosomal subunit formation
Parent terms: is a ribosomal large subunit assembly; part of mitochondrial ribosome assembly
